Organism: Gallus gallus
Source: Gene Ontology annotations
Aspect: biological process
Evidence codes: IBA biological aspect of ancestor; IEA electronic annotation

Genes annotated directly (1):
- GJA5 (gap junction protein alpha 5): involved in, IBA; IEA

GO term: atrial cardiac muscle cell to AV node cell communication by electrical coupling
The process that mediates signaling interactions between an atrial cardiomyocyte and an AV node cell by transfer of current between their adjacent cytoplasms via intercellular protein channels.
Identifier: GO:0086044
Synonyms: atrial cardiomyocyte to atrioventricular node cell communication by electrical coupling; atrial cardiomyocyte to AV node cell communication by electrical coupling
Parent terms: is a cell communication by electrical coupling involved in cardiac conduction; is a atrial cardiac muscle cell to AV node cell communication
